PRMT8 (Homo sapiens): relations recorded in curated interaction databases

PRMT8 interacts with ACTB (BioGRID) [PMID 18320585]; AFM (BioGRID) [PMID 33961781]; ALYREF (IntAct/BioGRID) [PMID 26186194, 28514442, 33961781]; ANGEL2 (IntAct/BioGRID) [PMID 24981860, 26186194, 28514442, 33961781]; APOL2 (BioGRID) [PMID 33961781]; ATAD1 (BioGRID) [PMID 33961781]; ATF1 (BioGRID) [PMID 18320585]; ATG16L1 (BioGRID) [PMID 29634390]; ATM (BioGRID) [PMID 33961781]; BCLAF1 (IntAct/BioGRID) [PMID 26186194, 28514442, 33961781]; CARM1 (BioGRID) [PMID 17925405]; CEP162 (IntAct/BioGRID) [PMID 23455924]; CHTOP (IntAct/BioGRID) [PMID 26186194, 28514442, 33961781]; CIRBP (BioGRID) [PMID 33961781]; COIL (IntAct/BioGRID/HPRD) [PMID 16713569]; CPS1 (BioGRID) [PMID 18320585]; DCAF8 (IntAct/BioGRID) [PMID 23455924]; DDX1 (BioGRID) [PMID 18320585]; DDX3X (BioGRID) [PMID 18320585]; DHX9 (IntAct/BioGRID) [PMID 26186194, 28514442, 33961781]; EEF1A1 (BioGRID) [PMID 18320585]; ERAL1 (BioGRID) [PMID 33961781]; ERH (BioGRID) [PMID 33961781]; EWSR1 (IntAct/BioGRID) [PMID 18320585, 26186194, 28514442, 33961781]; FAM120A (IntAct/BioGRID) [PMID 26186194, 28514442, 33961781].
PRMT8 interacts with FAM98B (BioGRID) [PMID 24981860]; FBL (BioGRID) [PMID 17925405]; FBXW11 (IntAct/BioGRID) [PMID 26186194, 28514442, 33961781]; FUS (BioGRID) [PMID 18320585]; FYN (BioGRID) [PMID 17925405]; GAR1 (BioGRID) [PMID 24981860]; GIMAP2 (IntAct/BioGRID) [PMID 28514442, 33961781]; GPATCH2L (IntAct/BioGRID) [PMID 23455924]; GRPEL1 (BioGRID) [PMID 18320585]; H4C1 (BioGRID) [PMID 16051612, 17925405]; H4C11 (BioGRID) [PMID 16051612, 17925405]; H4C12 (BioGRID) [PMID 16051612, 17925405]; H4C13 (BioGRID) [PMID 16051612, 17925405]; H4C14 (BioGRID) [PMID 16051612, 17925405]; H4C15 (BioGRID) [PMID 16051612, 17925405]; H4C16 (BioGRID) [PMID 16051612, 17925405]; H4C2 (BioGRID) [PMID 16051612, 17925405]; H4C3 (BioGRID) [PMID 16051612, 17925405]; H4C4 (BioGRID) [PMID 16051612, 17925405]; H4C5 (BioGRID) [PMID 16051612, 17925405]; H4C6 (BioGRID) [PMID 16051612, 17925405]; H4C8 (BioGRID) [PMID 16051612, 17925405]; H4C9 (BioGRID) [PMID 16051612, 17925405]; HNRNPA1 (IntAct/BioGRID) [PMID 17643375, 26186194, 28514442, 33961781]; HNRNPA3 (BioGRID) [PMID 18320585, 33961781].
PRMT8 interacts with HNRNPH3 (BioGRID) [PMID 18320585]; HNRNPK (IntAct/BioGRID) [PMID 18320585, 28514442, 33961781]; HNRNPR (IntAct/BioGRID) [PMID 26186194, 28514442, 33961781]; HNRNPU (IntAct/BioGRID) [PMID 18320585, 26186194, 28514442, 33961781]; HNRNPUL2 (IntAct/BioGRID) [PMID 26186194, 28514442, 33961781]; HSPA1A (BioGRID) [PMID 18320585]; HSPA1B (BioGRID) [PMID 18320585]; HSPA7 (BioGRID) [PMID 18320585]; HSPA9 (BioGRID) [PMID 18320585]; INA (IntAct/BioGRID) [PMID 26186194, 28514442, 33961781]; KRTAP6-3 (BioGRID) [PMID 32296183]; LRRC45 (BioGRID) [PMID 33961781]; LSM14A (IntAct/BioGRID) [PMID 26186194, 28514442, 33961781]; MTHFD1 (BioGRID) [PMID 18320585]; NCAPG (BioGRID) [PMID 33961781]; NEFM (BioGRID) [PMID 26186194]; OFCC1 (IntAct/BioGRID) [PMID 23455924]; PIK3R1 (BioGRID) [PMID 17925405]; PLCG1 (BioGRID) [PMID 17925405]; PLEKHA4 (BioGRID) [PMID 31091453]; PML (BioGRID) [PMID 33961781]; PPARA (IntAct/BioGRID) [PMID 23455924]; PRMT1 (IntAct/BioGRID/HPRD) [PMID 16051612, 18320585, 23455924, 25416956, 26186194, 28514442 and 3 more]; PRMT2 (BioGRID) [PMID 17925405]; PRRC2C (BioGRID) [PMID 26186194].
PRMT8 interacts with RASA4 (BioGRID) [PMID 18320585]; RBM3 (BioGRID) [PMID 33961781]; RNF26 (BioGRID) [PMID 33961781]; RSRC1 (BioGRID) [PMID 33961781]; SCAF11 (IntAct/BioGRID) [PMID 26186194, 28514442, 33961781]; SERBP1 (IntAct/BioGRID) [PMID 23455924]; SERPINH1 (IntAct/BioGRID) [PMID 30021884]; SPDEF (IntAct/BioGRID) [PMID 28514442, 33961781]; SUCNR1 (BioGRID) [PMID 33961781]; SYNCRIP (IntAct/BioGRID) [PMID 19060904, 23455924, 25416956, 26186194, 28514442, 29892012 and 2 more]; SYNE1 (BioGRID) [PMID 18320585]; SYNE2 (BioGRID) [PMID 18320585]; TAF15 (BioGRID) [PMID 16051612, 18320585]; THRAP3 (IntAct/BioGRID) [PMID 26186194, 28514442, 33961781]; TIGD7 (IntAct/BioGRID) [PMID 28514442, 33961781]; TNPO2 (IntAct/BioGRID) [PMID 32296183]; TUBA1B (BioGRID) [PMID 18320585]; TUBA8 (BioGRID) [PMID 18320585]; TUBB (BioGRID) [PMID 18320585]; UBL5 (IntAct/BioGRID) [PMID 32296183]; VHL (IntAct/BioGRID) [PMID 23455924]; VIM (IntAct/BioGRID) [PMID 26186194, 28514442, 33961781]; ZNF451 (IntAct/BioGRID) [PMID 23455924]; ZSCAN1 (IntAct/BioGRID) [PMID 28514442, 33961781].